Lumbar hemivertebrae
Homo sapiens, Human Phenotype Ontology gene annotations

Absence of one half of the vertebral body in the lumbar spine.

Identifier: HP:0008439
Parent terms: is a Hemivertebrae

Genes with this phenotype in their diseases (4):
- PAICS (phosphoribosylaminoimidazole carboxylase and phosphoribosylaminoimidazolesuccinocarboxamide synthase): PHOSPHORIBOSYLAMINOIMIDAZOLE CARBOXYLASE DEFICIENCY (OMIM:619859, 1/2)
- EIF5A (eukaryotic translation initiation factor 5A): Faundes-Banka syndrome (OMIM:619376, 1/7)
- FGFR1 (fibroblast growth factor receptor 1): Trigonocephaly 1 (OMIM:190440)
- GNPTAB (N-acetylglucosamine-1-phosphate transferase subunits alpha and beta): mucolipidosis type III, alpha/beta (OMIM:252600, 1/1)
